Organism: Homo sapiens
Source: Harmonizome dataset HMDB Metabolites of Enzymes
Set type: metabolite
Association: protein-metabolite associations by manual literature curation
Measurement: association by literature curation

Genes (48):
B3GALT5, B3GAT1, B3GNT5, CD1A, CD1B, CD1C, CD1D, CD1E, CPTP, ENPP7, GBA2, GBGT1, GLTP, GLTPD2, GM2A, GPAA1, LBP, NPC2, PIGA, PIGB, PIGC, PIGF, PIGG, PIGH, PIGK,
PIGL, PIGM, PIGN, PIGO, PIGP, PIGQ, PIGS, PIGT, PIGU, PIGV, PIGW, PIGX, PIGY, PIGZ, PLCD3, PLEKHA8, PLEKHA8P1, PSAP, SAMD8, SMPD1, SMPD2, SMPD3, SMPD4

Set: SM(d18:1/22:1(13Z))
Link: http://www.hmdb.ca/metabolites/HMDB12104
